# nephronophthisis 7

Organism: Mus musculus
Source: Alliance of Genome Resources disease annotations
Evidence codes: IEA electronic annotation; TAS traceable author statement

A nephronophthisis that has material basis in homozygous mutation in the GLIS2 gene on chromosome 16p13.

Associated genes (1):
- Glis2 (GLIS family zinc finger 2): implicated, TAS (Glis2<tm1Tre>) PMID:17618285 | implicated via orthology, IEA based on GLIS2 (Hsa)

Identifier: DOID:0111116
Synonyms: NPHP7
Parent terms: is a nephronophthisis
